cardiac muscle hypertrophy in response to stress
Rattus norvegicus, Gene Ontology annotations

The physiological enlargement or overgrowth of all or part of the heart muscle due to an increase in size (not length) of individual cardiac muscle fibers, without cell division, as a result of a disturbance in organismal or cellular homeostasis.

Identifier: GO:0014898
Parent terms: is a muscle hypertrophy in response to stress; is a cardiac muscle hypertrophy; is a cardiac muscle adaptation
Aspect: biological process
Evidence codes: IEA electronic annotation; IMP mutant phenotype; ISO sequence orthology

Genes annotated directly (6):
- Bmp2 (bone morphogenetic protein 2): involved in, IMP PMID:26873969; IEA
- Klf15 (KLF transcription factor 15): involved in, ISO
- Bmp4 (bone morphogenetic protein 4): involved in, IMP PMID:26873969; IEA
- Smad4 (SMAD family member 4): involved in, IMP PMID:26873969
- Tcap (titin-cap): involved in, ISO
- Smad1 (SMAD family member 1): involved in, IMP PMID:26873969

Genes annotated directly: acts upstream of or within, ISO (16):
- Atp2a2 (ATPase sarcoplasmic/endoplasmic reticulum Ca2+ transporting 2)
- Camta2 (calmodulin binding transcription activator 2)
- Ezh2 (enhancer of zeste 2 polycomb repressive complex 2 subunit)
- Gata4 (GATA binding protein 4)
- Gata6 (GATA binding protein 6)
- Hey2 (hes-related family bHLH transcription factor with YRPW motif 2)
- Inpp5f (inositol polyphosphate-5-phosphatase F)
- Kdm4a (lysine demethylase 4A)
- Mef2c (myocyte enhancer factor 2C)
- Mir208b (microRNA 208b)
- Myh6 (myosin heavy chain 6)
- Myh7 (myosin heavy chain 7)
- Nfatc3 (nuclear factor of activated T-cells 3)
- Nppa (natriuretic peptide A)
- Nppb (natriuretic peptide B)
- Ppp3ca (protein phosphatase 3 catalytic subunit alpha)
